reserpine
Homo sapiens, DSigDB

Evidence: text mining of abstracts

Genes named with it (13):
- BBS9 (Bardet-Biedl syndrome 9): PMID 20707198, 20417157, 22337796, 21875374, 20518300, 22242429
- CASP3 (caspase 3): PMID 24584520, 21612876, 21867746, 24126118, 23584961
- CDT1 (chromatin licensing and DNA replication factor 1): PMID 22139698, 22148475, 23847962, 24219920, 22781115, 20836977
- GCH1 (GTP cyclohydrolase 1): PMID 21240369, 22483308, 23425605, 23831411, 21985068, 22022452
- HTR4 (5-hydroxytryptamine receptor 4): PMID 23935564, 23500097, 23500097, 23806035, 24603678, 24603678
- MAOB (monoamine oxidase B): PMID 21240369, 23994921, 22407500, 21884756, 22197297, 22197297
- PGRMC1 (progesterone receptor membrane component 1): PMID 22277931, 21185909, 21185909, 20977928, 20977928
- PLXNA3 (plexin A3): PMID 20844907, 21665212, 20961185, 22483869, 22654488
- PPT1 (palmitoyl-protein thioesterase 1): PMID 22304699, 20951788, 21612876, 24126118, 23584961
- PRDX2 (peroxiredoxin 2): PMID 22233534, 20709735, 22950454, 23877698, 24219920
- QSOX1 (quiescin sulfhydryl oxidase 1): PMID 20211621, 23704371, 23704371, 22069028, 24888638, 23867277
- SLC18A1 (solute carrier family 18 member A1): PMID 23658190, 21346608, 24407488, 20176067, 21712771, 21712771
- SLC7A1 (solute carrier family 7 member 1): PMID 23871717, 20628966, 22092272, 22701243, 24250488, 23037998
